Organism: Macaca mulatta
Source: Gene Ontology annotations
Aspect: cellular component
Evidence codes: IEA electronic annotation

Genes annotated directly (3):
- IL18 (interleukin 18): part of, IEA
- IL18R1: part of, IEA
- IL18RAP: part of, IEA

GO term: interleukin-18 receptor complex
A protein complex that binds interleukin-18; comprises an alpha and a beta subunit.
Identifier: GO:0045092
Synonyms: IL-18 receptor complex
Parent terms: is a plasma membrane signaling receptor complex
